# D-xylose 1-dehydrogenase (NADP+) activity

Organism: Sus scrofa
Source: Gene Ontology annotations
Aspect: molecular function
Evidence codes: IDA direct assay; IEA electronic annotation

Catalysis of the reaction: D-xylose + NADP+ = D-xylono-1,5-lactone + H+ + NADPH.

Genes annotated directly (1):
- DHDH (dihydrodiol dehydrogenase): enables, IDA PMID:11306093; IEA

Identifier: GO:0047837
Parent terms: is a oxidoreductase activity, acting on the CH-OH group of donors, NAD or NADP as acceptor
